Relations of Homo sapiens STX10 in curated interaction databases, through Pathway Commons

STX10 interacts with APOA1 (IntAct) [PMID 33845483]; ARMC6 (IntAct/BioGRID) [PMID 26496610]; ASPH (BioGRID) [PMID 33961781]; ATG16L1 (BioGRID) [PMID 37689310]; ATG9A (BioGRID) [PMID 34369648]; B3GAT1 (BioGRID) [PMID 34079125]; B3GNT7 (BioGRID) [PMID 33961781]; BET1 (IntAct/BioGRID) [PMID 29568061]; C19orf18 (BioGRID) [PMID 33961781]; CA9 (BioGRID) [PMID 28692057]; CDC42 (BioGRID) [PMID 31871319]; CFTR (IntAct) [PMID 36012204]; CHST8 (BioGRID) [PMID 33961781]; CLEC12A (IntAct/BioGRID) [PMID 26186194, 28514442, 33961781]; CLTA (BioGRID) [PMID 35271311]; COQ8A (IntAct/BioGRID) [PMID 32296183]; CXorf66 (IntAct/BioGRID) [PMID 32296183]; EDAR (BioGRID) [PMID 33961781]; ELOVL5 (BioGRID) [PMID 34079125]; ESR2 (BioGRID) [PMID 29509190]; FAM171B (BioGRID) [PMID 33961781]; GPRC5B (BioGRID) [PMID 33961781]; HLA-C (BioGRID) [PMID 33961781]; IL32 (BioGRID) [PMID 33961781]; KCNE3 (BioGRID) [PMID 33961781].
STX10 interacts with KIR2DL1 (BioGRID) [PMID 33961781]; KIR2DL2 (BioGRID) [PMID 33961781]; KIR2DL4 (BioGRID) [PMID 33961781]; KRAS (IntAct/BioGRID) [PMID 30194290, 30639242]; LAMP2 (BioGRID) [PMID 34079125]; LAMP3 (BioGRID) [PMID 34079125]; LAMTOR1 (BioGRID) [PMID 34079125]; LPAR6 (IntAct/BioGRID) [PMID 26186194, 28514442, 33961781]; LRRIQ1 (IntAct/BioGRID) [PMID 28514442, 33961781]; MAP1LC3B (BioGRID) [PMID 27791468]; MARCHF1 (BioGRID) [PMID 33961781]; MAX (BIND) [PMID 12808131]; MYC (BIND) [PMID 12808131]; NAPA (IntAct/BioGRID) [PMID 30833792, 33961781, 35271311]; NAPG (BioGRID) [PMID 33961781]; NRAS (IntAct/BioGRID) [PMID 30194290, 30639242]; NRSN1 (BioGRID) [PMID 33961781]; NSF (BioGRID) [PMID 35271311]; OCRL (IntAct) [PMID 25107275]; OPN4 (IntAct/BioGRID) [PMID 28514442]; OTULINL (BioGRID) [PMID 31056421]; PCM1 (BioGRID) [PMID 33961781]; PDE2A (BioGRID) [PMID 33087821]; PPP1R21 (BioGRID) [PMID 33961781]; PTH2R (BioGRID) [PMID 33961781].
STX10 interacts with PTPRCAP (BioGRID) [PMID 33961781]; RAB11A (BioGRID) [PMID 37232246]; RAB25 (BioGRID) [PMID 37232246]; RAB4A (BioGRID) [PMID 34079125, 37232246]; RAB5A (BioGRID) [PMID 34079125]; RAB5C (BioGRID) [PMID 34079125]; RAB7A (BioGRID) [PMID 34432599]; RAC1 (BioGRID) [PMID 31871319]; RAC2 (BioGRID) [PMID 31871319]; RAC3 (BioGRID) [PMID 31871319]; RAD21 (BioGRID) [PMID 22145905]; RET (BioGRID) [PMID 33961781]; RHOA (BioGRID) [PMID 31871319]; RHOB (BioGRID) [PMID 31871319]; RHOC (BioGRID) [PMID 31871319]; RHOD (BioGRID) [PMID 31871319]; RHOF (BioGRID) [PMID 31871319]; RHOG (BioGRID) [PMID 31871319]; RHOH (BioGRID) [PMID 31871319]; RHOJ (BioGRID) [PMID 31871319]; RHOQ (BioGRID) [PMID 31871319]; RHOU (BioGRID) [PMID 31871319]; RND2 (BioGRID) [PMID 31871319]; RUSF1 (IntAct/BioGRID) [PMID 28514442, 33961781]; SCFD1 (BioGRID) [PMID 35271311].
STX10 interacts with SCGN (BioGRID) [PMID 33961781]; SEC22B (IntAct/BioGRID) [PMID 28514442, 33961781]; SGCA (BioGRID) [PMID 33961781]; SLC39A4 (BioGRID) [PMID 33961781]; SNAP29 (BioGRID) [PMID 33961781]; STX11 (IntAct/BioGRID) [PMID 28514442, 33961781]; STX12 (IntAct/BioGRID) [PMID 26186194, 28514442, 33961781, 35271311]; STX16 (BioGRID) [PMID 35271311]; STX18 (BioGRID) [PMID 33961781]; STX1A (IntAct/BioGRID) [PMID 32296183]; STX3 (BioGRID) [PMID 26186194, 33961781]; STX4 (IntAct/BioGRID) [PMID 32296183, 34079125]; STX6 (BioGRID) [PMID 26186194, 33961781, 34079125]; STX7 (IntAct/BioGRID) [PMID 26186194, 28514442, 33961781, 34079125, 35271311]; STX8 (BioGRID) [PMID 33961781]; STXBP6 (BioGRID) [PMID 33961781]; TEX29 (BioGRID) [PMID 26186194, 33961781]; TFRC (BioGRID) [PMID 34709727]; TGOLN2 (IntAct/BioGRID) [PMID 29568061]; TM4SF5 (BioGRID) [PMID 33961781]; TMEM101 (IntAct/BioGRID) [PMID 32296183]; TMEM17 (IntAct/BioGRID) [PMID 26638075]; TMEM200A (IntAct/BioGRID) [PMID 28514442, 33961781]; TMEM204 (BioGRID) [PMID 33961781]; TMEM216 (IntAct/BioGRID) [PMID 26638075].
STX10 interacts with TMEM74 (BioGRID) [PMID 33961781]; TMEM9 (BioGRID) [PMID 33961781]; TMEM9B (BioGRID) [PMID 33961781]; USP2-AS1 (BioGRID) [PMID 36359803]; USP43 (IntAct/BioGRID) [PMID 26496610]; VAMP3 (BioGRID) [PMID 35271311]; VAMP4 (IntAct/BioGRID) [PMID 28514442, 33961781, 35271311]; VAMP5 (IntAct/BioGRID) [PMID 30833792, 33961781]; VPS45 (BioGRID) [PMID 35271311]; VPS51 (IntAct/DIP) [PMID 23932592]; VTI1A (BioGRID) [PMID 35271311]; VTI1B (IntAct/BioGRID) [PMID 26186194, 28514442, 33961781].